hormone metabolic process (GO:0042445)
Mus musculus, miEAA, GO Annotations indirect mature

microRNAs (54):
- mmu-miR-1187
- mmu-miR-883a-5p
- mmu-miR-297b-3p
- mmu-miR-764-3p
- mmu-miR-5135
- mmu-miR-3065-5p
- mmu-miR-466d-5p
- mmu-miR-466a-3p
- mmu-miR-3473c
- mmu-miR-665-3p
- mmu-miR-466c-3p
- mmu-miR-1b-5p
- mmu-miR-3964
- mmu-miR-466e-3p
- mmu-miR-466n-5p
- mmu-miR-466d-3p
- mmu-miR-466l-5p
- mmu-miR-466e-5p
- mmu-miR-511-3p
- mmu-miR-466a-5p
- mmu-miR-17-5p
- mmu-miR-9-5p
- mmu-miR-1943-5p
- mmu-miR-223-3p
- mmu-miR-19b-3p
- mmu-miR-653-5p
- mmu-miR-466m-3p
- mmu-miR-3089-5p
- mmu-miR-466k
- mmu-miR-1306-5p
- mmu-miR-339-5p
- mmu-miR-5125
- mmu-miR-149-5p
- mmu-miR-1195
- mmu-miR-5101
- mmu-miR-5107-5p
- mmu-miR-3474
- mmu-miR-1198-5p
- mmu-miR-509-5p
- mmu-miR-466o-3p
- mmu-miR-181a-5p
- mmu-miR-467g
- mmu-miR-425-5p
- mmu-miR-582-5p
- mmu-miR-466b-3p
- mmu-miR-155-5p
- mmu-miR-706
- mmu-miR-301b-3p
- mmu-miR-139-5p
- mmu-miR-466p-3p
- mmu-miR-466i-5p
- mmu-miR-466p-5p
- mmu-miR-541-5p
- mmu-miR-184-3p
